Organism: Homo sapiens
Source: miEAA, NPInter mature

microRNAs (1):
hsa-miR-106a-3p

microRNA set: RN7SL412P
